# phosphatidylcholine-retinol O-acyltransferase activity

Organism: Canis lupus familiaris
Source: Gene Ontology annotations
Aspect: molecular function
Evidence codes: IEA electronic annotation

Catalysis of the reaction: a 1,2-diacyl-sn-glycero-3-phosphocholine + all-trans-retinol--[retinol-binding protein] = a 2-acyl-sn-glycero-3-phosphocholine + an all-trans-retinyl ester + apo--[retinol-binding protein]. Recognizes the substrate both in free form and when bound to cellular-retinol-binding-protein, but has higher affinity for the bound form.

Genes annotated directly (1):
- LRAT (lecithin retinol acyltransferase): enables, IEA

Identifier: GO:0047173
Parent terms: is a acyltransferase activity, transferring groups other than amino-acyl groups
